negative regulation of sister chromatid cohesion
Homo sapiens, miEAA, miRPathDB GO Biological process mature

microRNAs (1):
- hsa-miR-342-5p
